Organism: Homo sapiens
Source: ChEA3 tissue library, cervix
Content: genes co-expressed with the factor in samples of this tissue

Co-expressed genes (300):
RP11-492D6.3, HMGB1P8, RNF34, POP1, MAP1LC3B2, MIOX, ABRAXAS2, MTM1, ANKRD49, TTC9C, DNAJC28, IFT27, DDX55, RPS4XP11, CTD-3105H18.14, VSTM1, ZNF2, RP11-120B7.1, RP11-1072N2.2, RP11-45P15.2, RPS4XP14, COQ5, ATG4A, NSL1, ZNF738,
RPS15AP25, HSPD1P1, RP11-69L16.5, BTN2A3P, NR2C2AP, RP4-597J3.1, LCTL, CEP63, SNHG33, ZBTB39, PSME3IP1, RP11-832N8.1, ASPHD2, CTB-47B8.1, C12orf71, RP11-259F16.3, TRMT61B, RPF2P1, HMGXB4, SPRTN, CPAP, RPL7P31, RNF25, ATP1B4, METTL18,
COPS7B, EMC2, RABIF, MSL3, RPL3P12, ZNF425, QRSL1, SDHAF3, TMA16, TNFRSF17, CNTD1, RP11-687F6.4, SASS6, NDUFB6, CLDN16, CYP2R1, ETFRF1, C1DP1, RPL7AP60, KLF17, ERMN, DCAF4, IL1RAP, AC008753.3, CWC25,
PINX1, SLC4A1AP, SERF1B, SCTR, HMGN3, AC010677.5, MTRF1, LRRC39, HYAL4, NEK3, FMO1, SCG5, CTC-484M2.1, TTF1, SRRM1P3, THYN1, MORN2, RP4-641G12.4, GEMIN7, RPL35AP35, TTPA, RNF214, ZNF441, AIMP1, RP5-988G15.1,
NCF4, XPA, ZHX1-C8orf76, CFAP68, RPS10P28, SMIM13, TEFM, MED31, PIGC, ZNF117, RP11-529K1.3, KRT26, FUNDC1, TIMMDC1, CRYL1, FDX2, RPF2, C8orf44, RP11-694O4.1, FPGT, APH1B, RBM44, RPL21P127, TIMM8B, CLP1,
RPS17P5, FAXC, RPL17, SULT1C4, POLR2D, CDNF, PSMC3IP, ZNF484, TXLNGY, ZNF343, NPHS1, RP11-382N13.1, OOEP, SLC5A12, THUMPD2, AASDH, RPS15AP1, NDUFC2-KCTD14, ISCA1P1, GABRA1, TMEM167B, SNX29P1, RPL7P11, ARMCX7P, ZNF138,
WIPF3, PUM3, RP11-288E14.2, OVGP1, FMO9P, MAPK1IP1L, OSBPL11, NDUFAF4, APOC1P1, ADPRM, RPS10P16, FIP1L1, GNL2, HRH4, CIROZ, GART, TRAPPC13, RPL19P20, MTNAP1, RPL35P5, SREK1IP1, IL17A, TLR5, USP45, RANGRF,
DDX10, PUS3, RNASE1, PON1, CCDC77, PCGF1, COPS9, BLOC1S3, F2RL2, RP11-39C10.1, SPRYD7, ST3GAL5, TMEM186, RPL13P2, PRELID3B, NPM1P21, TSFM, AC007969.5, AC068657.2, RP11-129B9.1, MISO1, CENPCP1, DUSP11, RP11-311P8.2, LACTB2,
RP11-983G14.3, VPS36, CRYZ, MRPS14, LARP1B, RP11-805L22.2, NPM1P12, RPL8P2, ZC3H15, RPS8P10, TYW1, HNRNPDL, RP11-333A23.2, CCDC62, ZNF534, ALG6, DDIAS, CD300LG, AC093107.7, PWP1, ZMYND15, RP4-765C7.2, RPL37P23, RP1-102E24.1, GRAMD2A,
NDUFB5P1, DLEU7, PIPSL, ANP32AP1, CFHR1, BCO2, RP11-460N11.2, HSPD1P5, HMGB2P1, RP11-371E8.4, RIOX2, RP11-69M1.3, CABP1, AC104843.3, E2F6, SIGLEC14, RPL7AP58, YWHAZP2, RPL5P5, RNF20, RP5-1107A17.2, SLC67A1-AS, AC007365.4, RP11-14C10.2, RP1-313L4.4,
HSPA8P9, MTATP8P1, VPS35, RPL10L, RPL7P12, POLR1C, RPS26P3, TLX1, CAP1P2, RP11-781E19.1, HNRNPCP8, FAM120A2P, GPR26, TSACC, RPUSD4, RNF103-CHMP3, ZNF691, SLC26A8, RP11-701I24.1, NAPB, RP11-147K6.1, SYTL3, RPS3AP4, TRAV27, RP13-383K5.4,
CTD-2370N5.3, RP11-353H3.1, RP1-228H13.2, MRPS7, YIPF1, HMGN2P6, RPL21P17, SLC7A13, RP11-543B16.1, RPL17P25, ARPC3P2, SUCLA2, RP11-288G3.3, CHORDC2P, RP11-366M4.1, RP5-961K14.2, UBE3AP2, TERF1P1, RP11-51L5.2, C2orf15, VENTXP4, RPLP1P13, UBA52P3, RP11-757G14.3, RP11-696L21.2

Transcription factor: TBP (TATA-box binding protein)
